Disease: syndactyly type 1
Species: Drosophila melanogaster
Database: Alliance of Genome Resources disease annotations
Description: A syndactyly characterized by complete or partial webbing between the third and fourth fingers and/or the second and third toes that has material basis in heterozygous duplication of a region of chromosome 2q34-q36.
Identifier: DOID:0111816
Synonyms: CHROMOSOME 2q35 DUPLICATION SYNDROME; SD1; SDTY1; syndactyly type 1, with or without craniosynostosis; syndactyly type I; zygodactyly 2
Parent terms: is a autosomal dominant disease; is a chromosomal duplication syndrome; is a syndactyly
Evidence codes: IEA electronic annotation

Associated genes (1):
- hh (hedgehog): implicated via orthology, IEA based on IHH (Hsa)
